Organism: Homo sapiens
Source: Harmonizome dataset Pathway Commons Protein-Protein Interactions
Set type: interacting protein
Association: protein-protein associations from low-throughput or high-throughput protein-protein interaction data
Measurement: association by data aggregation

Genes (18):
- GRM1 (glutamate metabotropic receptor 1)
- GRK6 (G protein-coupled receptor kinase 6)
- DRD1 (dopamine receptor D1)
- GNAI2 (G protein subunit alpha i2)
- GRK5 (G protein-coupled receptor kinase 5)
- GRK2 (G protein-coupled receptor kinase 2)
- GRK7 (G protein-coupled receptor kinase 7)
- GRK4 (G protein-coupled receptor kinase 4)
- ATXN1L (ataxin 1 like)
- GRK3 (G protein-coupled receptor kinase 3)
- GNAZ (G protein subunit alpha z)
- GNAO1 (G protein subunit alpha o1)
- P2RY1 (purinergic receptor P2Y1)
- ADORA2A (adenosine A2a receptor)
- ADA (adenosine deaminase)
- GRK1 (G protein-coupled receptor kinase 1)
- SNF8 (SNF8 subunit of ESCRT-II)
- EPB41L2 (erythrocyte membrane protein band 4.1 like 2)

Gene set: ADORA1
adenosine A1 receptor. The protein encoded by this gene is an adenosine receptor that belongs to the G-protein coupled receptor 1 family. There are 3 types of adenosine receptors, each with a specific pattern of ligand binding and tissue distribution, and together they regulate a diverse set of physiologic functions. The type A1 receptors inhibit adenylyl cyclase, and play a role in the fertilization process. Animal studies also suggest a role for A1 receptors in kidney function and ethanol intoxication. Transcript variants with alternative splicing in the 5' UTR have been found for this gene. [provided by RefSeq, Jul 2008] (NCBI Entrez Gene Database, 134)
Link: http://www.ncbi.nlm.nih.gov/gene/134
